abnormal Golgi organization
Schizosaccharomyces pombe, PomBase single-locus phenotype annotations

A cellular process phenotype observed in the vegetative growth phase of the life cycle in which Golgi organization is abnormal. Golgi organization results in the assembly, arrangement of constituent parts, or disassembly of the Golgi apparatus.

Identifier: FYPO:0000806
Synonyms: abnormal Golgi organisation; abnormal Golgi organization during vegetative growth
Parent terms: is a abnormal cellular component organization during vegetative growth

Genes whose perturbation gives this phenotype (1):
- pkd2 (plasma membrane TRP-like calcium ion channel Pkd2): pkd2+ (wild_type, Knockdown, microscopy) PMID:19543678
